Lens Opacities
Homo sapiens, DisGeNET, curated associations

UMLS: C1510497
Class: Finding

Associated genes (24):
- ALDH3A1 (aldehyde dehydrogenase 3 family member A1): score 0.30; CTD; 1 papers
- AKR1B1 (aldo-keto reductase family 1 member B): score 0.30; CTD; 4 papers
- ATM (ATM serine/threonine kinase): score 0.30; CTD; 1 papers
- ATP2B1 (ATPase plasma membrane Ca2+ transporting 1): score 0.30; CTD; 1 papers
- COL2A1 (collagen type II alpha 1 chain): score 0.30; CTD; 1 papers
- CRYAA (crystallin alpha A): score 0.30; CTD; 1 papers
- CRYAB (crystallin alpha B): score 0.30; CTD; 1 papers
- CRYBB1 (crystallin beta B1): score 0.30; CTD; 1 papers
- CRYGC (crystallin gamma C): score 0.30; CTD; 2 papers
- CRYGD (crystallin gamma D): score 0.30; CTD; 2 papers
- CRYGS (crystallin gamma S): score 0.30; CTD; 1 papers
- ERCC6 (ERCC excision repair 6, chromatin remodeling factor): score 0.30; CTD; 1 papers
- GALK1 (galactokinase 1): score 0.30; CTD; 1 papers
- GJA8 (gap junction protein alpha 8): score 0.30; CTD; 1 papers
- LIM2 (lens intrinsic membrane protein 2): score 0.30; CTD; 1 papers
- MIP (major intrinsic protein of lens fiber): score 0.30; CTD; 1 papers
- PAX6 (paired box 6): score 0.30; CTD; 1 papers
- PITX3 (paired like homeodomain 3): score 0.30; CTD; 2 papers
- VIM (vimentin): score 0.30; CTD; 1 papers
- SLC4A4 (solute carrier family 4 member 4): score 0.30; CTD; 1 papers
- SLC33A1 (solute carrier family 33 member 1): score 0.30; CTD; 1 papers
- TDRD7 (tudor domain containing 7): score 0.30; CTD; 1 papers
- NDRG2 (NDRG family member 2): score 0.30; CTD; 1 papers
- MIR221 (microRNA 221): score 0.30; CTD; 1 papers
